# L-cysteine desulfhydrase activity

Organism: Escherichia coli K-12
Source: Gene Ontology annotations
Aspect: molecular function
Evidence codes: IBA biological aspect of ancestor; IDA direct assay; IEA electronic annotation; IMP mutant phenotype

Catalysis of the reaction: L-cysteine + H2O = hydrogen sulfide + pyruvate + NH4+ + H+.

Genes annotated directly (6):
- cysK (cysteine synthase A): enables, IMP PMID:16000837; IBA
- cysM (cysteine synthase B): enables, IMP PMID:16000837
- cyuA (L-cysteine desulfidase): enables, IMP PMID:28488255; IMP PMID:28607157; IDA PMID:35377168; IBA
- malY (negative regulator of MalT activity/cystathionine beta-lyase): enables, IMP PMID:16000837
- metC (cystathionine beta-lyase/L-cysteine desulfhydrase/alanine racemase): enables, IMP PMID:12883870; IDA PMID:8663055; IEA
- tnaA (tryptophanase): enables, IMP PMID:12883870

Identifier: GO:0080146
Parent terms: is a carbon-sulfur lyase activity
